Organism: Homo sapiens
Source: Enrichr library Rummagene signatures
Set type: gene sets mined from supplementary tables of open-access papers
Resource: https://rummagene.com/

Labelled up (135):
- TTC28 (tetratricopeptide repeat domain 28)
- SULT1B1 (sulfotransferase family 1B member 1)
- LOXL4 (lysyl oxidase like 4)
- ANGPTL3 (angiopoietin like 3)
- HOGA1 (4-hydroxy-2-oxoglutarate aldolase 1)
- NR3C2 (nuclear receptor subfamily 3 group C member 2)
- EEF2KMT (eukaryotic elongation factor 2 lysine methyltransferase)
- FSIP2 (fibrous sheath interacting protein 2)
- LRRC9 (leucine rich repeat containing 9)
- LYZ (lysozyme)
- PRKD1 (protein kinase D1)
- MAGEE1 (MAGE family member E1)
- UGT2B4 (UDP glucuronosyltransferase family 2 member B4)
- PDK4 (pyruvate dehydrogenase kinase 4)
- PKHD1 (PKHD1 ciliary IPT domain containing fibrocystin/polyductin)
- CYP3A5 (cytochrome P450 family 3 subfamily A member 5)
- TCF24 (transcription factor 24)
- CYP4X1 (cytochrome P450 family 4 subfamily X member 1)
- SNTB2 (syntrophin beta 2)
- UGT2B10 (UDP glucuronosyltransferase family 2 member B10)
- NEB (nebulin)
- TET1 (tet methylcytosine dioxygenase 1)
- HSPA1B (heat shock protein family A (Hsp70) member 1B)
- VPS13B (vacuolar protein sorting 13 homolog B)
- H1-3 (H1.3 linker histone, cluster member)
- POU2F3 (POU class 2 homeobox 3)
- FAT2 (FAT atypical cadherin 2)
- CDH6 (cadherin 6)
- RNF169 (ring finger protein 169)
- LAMA1 (laminin subunit alpha 1)
- CHST9 (carbohydrate sulfotransferase 9)
- FANCM (FA complementation group M)
- RUNX2 (RUNX family transcription factor 2)
- C1QTNF3 (C1q and TNF related 3)
- PPY (pancreatic polypeptide)
- DAO (D-amino acid oxidase)
- NBEAL1 (neurobeachin like 1)
- RBM43 (RNA binding motif protein 43)
- UGT2B17 (UDP glucuronosyltransferase family 2 member B17)
- BNC2 (basonuclin zinc finger protein 2)
- LRP6 (LDL receptor related protein 6)
- DISC1 (DISC1 scaffold protein)
- FST (follistatin)
- UGT2B28 (UDP glucuronosyltransferase family 2 member B28)
- TSHZ2 (teashirt zinc finger homeobox 2)
- HES1 (hes family bHLH transcription factor 1)
- EDARADD (EDAR associated via death domain)
- LRRK2 (leucine rich repeat kinase 2)
- G0S2 (G0/G1 switch 2)
- H2BC18 (H2B clustered histone 18)
- SOCS1 (suppressor of cytokine signaling 1)
- CHAD (chondroadherin)
- HABP2 (hyaluronan binding protein 2)
- BRAF (B-Raf proto-oncogene, serine/threonine kinase)
- DUSP1 (dual specificity phosphatase 1)
- SP8 (Sp8 transcription factor)
- ALX3 (ALX homeobox 3)
- MED12L (mediator complex subunit 12L)
- ADAMTS6 (ADAM metallopeptidase with thrombospondin type 1 motif 6)
- LRRC75A (leucine rich repeat containing 75A)
- FAM86B1 (family with sequence similarity 86 member B1 (gene/pseudogene))
- MIPOL1 (mirror-image polydactyly 1)
- ITGB3 (integrin subunit beta 3)
- BICC1 (BicC family RNA binding protein 1)
- UTRN (utrophin)
- FRK (fyn related Src family tyrosine kinase)
- SCN8A (sodium voltage-gated channel alpha subunit 8)
- CXCL1 (C-X-C motif chemokine ligand 1)
- BICRAL (BICRA like chromatin remodeling complex associated protein)
- LIPM (lipase family member M)
- SPX (spexin hormone)
- PLCH2 (phospholipase C eta 2)
- WDR88 (WD repeat domain 88)
- SOX5 (SRY-box transcription factor 5)
- ALG10 (ALG10 alpha-1,2-glucosyltransferase)
- SLC22A9 (solute carrier family 22 member 9)
- SCAI (suppressor of cancer cell invasion)
- HELB (DNA helicase B)
- WDR7 (WD repeat domain 7)
- JUN (Jun proto-oncogene, AP-1 transcription factor subunit)
- HRCT1 (histidine rich carboxyl terminus 1)
- SLC26A7 (solute carrier family 26 member 7)
- UGT2B7 (UDP glucuronosyltransferase family 2 member B7)
- ALG10B (ALG10 alpha-1,2-glucosyltransferase B)
- TCF4 (transcription factor 4)
- KYNU (kynureninase)
- DNAH6 (dynein axonemal heavy chain 6)
- PHIP (PHIP subunit of CUL4-Ring ligase complex)
- ATRX (ATRX chromatin remodeler)
- CLEC4F (C-type lectin domain family 4 member F)
- FKBP5 (FKBP prolyl isomerase 5)
- AKR1B15 (aldo-keto reductase family 1 member B15)
- ZNF880 (zinc finger protein 880)
- FREM1 (FRAS1 related extracellular matrix 1)
- RNF186 (ring finger protein 186)
- KLHL24 (kelch like family member 24)
- SLC22A10 (solute carrier family 22 member 10 (gene/pseudogene))
- TRPS1 (transcriptional repressor GATA binding 1)
- TPK1 (thiamin pyrophosphokinase 1)
- CHI3L1 (chitinase 3 like 1)
- FGF19 (fibroblast growth factor 19)
- IRAG2 (inositol 1,4,5-triphosphate receptor associated 2)
- PCK1 (phosphoenolpyruvate carboxykinase 1)
- TBX4 (T-box transcription factor 4)
- PHC3 (polyhomeotic homolog 3)
- PCLO (piccolo presynaptic cytomatrix protein)
- ADTRP (androgen dependent TFPI regulating protein)
- CARF (calcium responsive transcription factor)
- TENT5C (terminal nucleotidyltransferase 5C)
- ZC3H6 (zinc finger CCCH-type containing 6)
- BTN1A1 (butyrophilin subfamily 1 member A1)
- PDGFRA (platelet derived growth factor receptor alpha)
- TTC23L (tetratricopeptide repeat domain 23 like)
- UGT2B11 (UDP glucuronosyltransferase family 2 member B11)
- CXCL3 (C-X-C motif chemokine ligand 3)
- H2AC4 (H2A clustered histone 4)
- SLC22A25 (solute carrier family 22 member 25)
- RNASE1 (ribonuclease A family member 1, pancreatic)
- CXCL2 (C-X-C motif chemokine ligand 2)
- GCNT4 (glucosaminyl (N-acetyl) transferase 4)
- NMNAT3 (nicotinamide nucleotide adenylyltransferase 3)
- SLC4A8 (solute carrier family 4 member 8)
- ZNF407 (zinc finger protein 407)
- CD200 (CD200 molecule)
- IKZF2 (IKAROS family zinc finger 2)
- UGT2B15 (UDP glucuronosyltransferase family 2 member B15)
- CHRDL2 (chordin like 2)
- CEMIP (cell migration inducing hyaluronidase 1)
- AKR1B10 (aldo-keto reductase family 1 member B10)
- FAM86B2 (family with sequence similarity 86 member B2)
- H2AC8 (H2A clustered histone 8)
- MCC (MCC regulator of Wnt signaling pathway)
- REXO5 (RNA exonuclease 5)
- CD44 (CD44 molecule (IN blood group))
- FOXN1 (forkhead box N1)

Set: PMC4548914-12866 2015 508 MOESM1 ESM.xlsx-GLU Vs HMO GLU up-Gene
Study: PMC4548914
